Organism: Homo sapiens
Source: Harmonizome dataset DISEASES Text-mining Gene-Disease Association Evidence Scores
Set type: disease
Association: gene-disease associations from automated text-mining of biomedical literature
Measurement: association by text-mining

Genes (48):
PPY, AKR1B1, INS, HCN3, MLNR, KCNJ5, DBH, MAP6D1, HCN1, SYNM, NGF, SORD, SPAG7, KCNJ3, HCN4, HCN2, MLN, GCG, ZDHHC23, RIPK4, MAGEC1, SST, HBA1, HBA2, GAD2,
WDR20, CASK, PTPRN, SLC18A3, TRAF3, FBXO17, IGF1, TAC1, SLC18A2, SPTA1, CYP7A1, NTF3, WDFY2, CBL, NPS, ALB, TYRO3, AKR7A3, SREBF1, TH, PARP1, ETV3, TRO

Gene list: diabetic autonomic neuropathy
